Organism: Homo sapiens
Source: Harmonizome dataset Pathway Commons Protein-Protein Interactions
Set type: interacting protein
Association: protein-protein associations from low-throughput or high-throughput protein-protein interaction data
Measurement: association by data aggregation

Genes (549):
RBM15, FUBP1, HNRNPLL, POLR2H, RPL15, PHF3, NOP16, CBX3, PDCD10, CTTNBP2NL, RFC2, TLK2, SRP9, SMARCAL1, PTBP3, NXF1, CREB3L2, RPL17, SHMT2, NUDT16, NOP9, RPS25, G3BP1, RPS2, RPS6,
RPA3, HSPA7, EIF4H, CYP19A1, TRIM28, DCXR, SACK1D, YWHAE, RBM14, CSTF3, RBM4, AQR, SND1, RAD21, ISY1, HNRNPC, RPS10, SRSF6, NEK9, PPP2CB, EIF2S1, CP, RPL26L1, TUBB, EFTUD2,
RNASEH1, TCP1, CSTF1, H1-3, LSM2, ARB2A, MTPAP, IFFO2, RFC3, HNRNPH1, EML3, MSH2, THRAP3, MTREX, NAA38, NOLC1, ACTB, RBM12, GUSB, EIF3K, LRPPRC, RPS14, DRAP1, NUDT21, STAU1,
SNRPD3, RPL5, GTF2B, RPL36A, H2BC7, LARP4B, HNRNPAB, AMBRA1, CAMK2G, TAF15, SRSF11, MSH3, SNRPA, LSM3, AGGF1, FMR1, TRIM25, U2AF1, TPP1, CELF2, PUS1, DHX8, IGKC, HMGB1, DYNC2I2,
TRMT6, EIF2S2, HNRNPR, LDHA, SRSF1, SSBP1, EIF3G, RPL6, PABPC4, NONO, HNRNPUL1, H1-10, TSN, H2BC13, EIF3M, DDX42, IGLC2, DYNLRB1, H2BC9, RBM26, CYP11A1, POLG2, LIG3, XRCC6, MAP1S,
DEFA1, RPS28, EIF3D, ELANE, SUB1, PFN1, SLC25A6, RPL32, SYCP2, ASF1A, YBX1, TPM3, KIF2A, FXR1, POLR3C, DDX3X, RPL27A, MAOA, ACLY, ALPP, DHX15, DEFA3, SYMPK, RPL38, RPS12,
ZFP91, RPL23, MARK3, RPL18, SRSF2, KPNB1, HNRNPD, PNO1, STRN4, ASAH1, ZC3H4, ZMYM2, RPS15A, POLR3A, PIP, IK, IGF2BP3, SRP14, RPS7, H2AC6, AZU1, RTCB, EMG1, KPNA3, RPS13,
EIF3A, GLB1, DDOST, RPS9, DNAJC9, STRN, EIF2AK2, SSB, PNKP, NSUN2, HNRNPDL, PABPN1, RTCA, HMMR, FBXO30, IGHA1, SLC25A5, ASCC2, XAB2, DDX17, RPS18, TRMT61A, HDAC2, EIF4G1, SCAF11,
DDB1, ZRANB2, CIZ1, TFAM, KHDRBS1, DYNC1LI2, LSM4, H2AC14, PABPC1, HNRNPF, KCNAB2, GAPDH, RCOR3, LDHB, IGF2BP2, USP39, ALYREF, PPP2R1A, TSLIG3A, MATR3, PUS7, IARS1, RPS15, NSRP1, DEFA4,
SEC31B, GLCCI1, HNRNPK, KDM1A, KIFC1, ELAVL1, PTBP1, CPSF6, USP10, CSDE1, KHSRP, SF3B1, RBMX, PPP2CA, PCBP2, TP53BP1, POLD2, RASAL3, DBR1, H2AC13, CAPN6, TSLIG3B, KPNA4, PRPF31, PUF60,
SRSF7, H2BC15, TOE1, DYNC1I2, HADHA, SYNCRIP, H2AJ, PUS7L, UBAP2L, RAVER1, DDX1, YWHAB, ASF1B, RAMAC, STRIP1, H4C6, CPSF1, BCLAF1, WDR6, HMGB3, BUD23, ATP6V1A, PRRC2C, RBM42, ATP5F1B,
GPHN, EIF3I, H1-5, SYNE1, EHHADH, FIP1L1, CTSG, CMAS, DYNLL1, TXN, XRCC1, HSD17B4, ZC3HAV1, HADHB, STRAP, ILF2, MTDH, H2AC12, IGHG2, RPS4X, EIF3H, POLD1, TPM4, EIF2S3, EIF3F,
HNRNPA3, FBXO38, RPS23, H2AC19, SNRNP70, PRKDC, RPL24, DDX5, GTPBP4, A2M, RBM39, IGHG1, HSPA9, AIMP2, RBM10, DUS3L, MTHFD1L, AP2B1, CSNK1A1, SNRPD2, QARS, PARP1, STAT2, RFC1, RPA1,
SART1, AP2M1, RCOR1, HNRNPL, RPL19, SRSF3, EIF3B, EIF4B, SRRT, XPA, KPNA2, DYNC2I1, C19orf53, NARS1, CPSF2, EIF3L, H2AC7, RPS8, DLST, EIF3C, RPS3A, RPL31, RPLP2, YWHAZ, TRMT112,
AP2A1, CCAR1, HDLBP, DDX55, MTHFD1, ZMYM4, LSM14A, ZCCHC3, UBA52, POLDIP3, RPL22, HSPA8, PIGR, POP1, EIF3E, UHRF1, H2AC20, DYNLL2, CKAP5, RPS11, DDX18, LSM12, LRRC59, LSM6, PRRC2A,
SF3B2, H2BC14, DHX16, ERH, MARS1, NUCLEOLIN, CIRBP, HNRNPM, MSH6, ANXA1, APOD, U2AF2, TARDBP, CNBP, RPL26, LYZ, HSPA5, HNRNPU, ARRB1, CPSF7, ZNF609, TRPS1, RPS17, G3BP2, STAT1,
CSTF2, FUS, POLRMT, SUPT5H, SRSF5, HNRNPUL2, H1-2, POLD3, YTHDF3, RPL37, MOB4, RPL35, PAIP1, H2AC4, GBA1, ASCC3, DCAF7, CKB, ARHGEF2, ATP6V1B2, MARK2, PRPF19, HSPD1, EPB41, BANF1,
SF3B3, YTHDF2, RARS1, API5, STK25, RPL8, RPS3, SNRPD1, SLIRP, LARP1B, DYNC1H1, CGGBP1, DAZAP1, DR1, THYN1, RPL10, SRSF4, MCM3, TDP1, KNSTRN, RPL4, ATP5F1A, SCARB2, SKP1, MASTL,
GTF2I, TLK1, LARP1, RPS27, TOP1, HNRNPA0, KANK2, DARS1, HMGA1, H2AC25, LSM7, GFAP, CKMT1A, EPRS1, RTRAF, RBM27, RBM3, RPS21, HNRNPA1, SFPQ, SREK1, KARS1, KCNAB1, CWF19L1, ZNF787,
SUPT4H1, CPSF3, RPS24, H2BC5, AIMP1, EEF1E1, PRTN3, RNMT, RPS26, YWHAG, PRKAR2A, RPL23A, DMBT1, LARS1, CAPRIN1, SPAG5, NOB1, H2BC12, DHX9, SERBP1, SNRPA1, PCBP1, RFC4, RPSA, SNRPB2,
BUD31, TIAL1, XRN2, LTF, HNRNPA2B1, IGLC6, SRSF9, VDAC1, PRMT1, DYNC1LI1, TIA1, ATP6V0D1, ZMYM3, PES1, TRMT2A, DDX6, DDX21, HNRNPH3, YWHAQ, XRCC5, GEMIN5, SATB1, SNRNP200, EWSR1, RPL7A,
HMGB2, ARL8B, STRN3, STS, DECR1, FUBP3, MAP4, RPA2, RECQL, DIS3, ZC3H15, RPS29, ILF3, MPG, RBM22, H2BC18, KANK1, MORC3, RFC5, IGLC1, POLG, PSPC1, CFAP410, MOGS

Gene set: MPO
myeloperoxidase. Myeloperoxidase (MPO) is a heme protein synthesized during myeloid differentiation that constitutes the major component of neutrophil azurophilic granules. Produced as a single chain precursor, myeloperoxidase is subsequently cleaved into a light and heavy chain. The mature myeloperoxidase is a tetramer composed of 2 light chains and 2 heavy chains. This enzyme produces hypohalous acids central to the microbicidal activity of neutrophils. [provided by RefSeq, Nov 2014] (NCBI Entrez Gene Database, 4353)
Link: http://www.ncbi.nlm.nih.gov/gene/4353
